# glycosides

Organism: Homo sapiens
Source: Harmonizome dataset GeneRIF Biological Term Annotations
Set type: biological term
Association: gene-biological term associations from literature-supported statements describing functions of genes
Measurement: association by literature curation

Genes (9):
- ATP1A1 (ATPase Na+/K+ transporting subunit alpha 1)
- PPARG (peroxisome proliferator activated receptor gamma)
- NFKB1 (nuclear factor kappa B subunit 1)
- ATP1A2 (ATPase Na+/K+ transporting subunit alpha 2)
- TNF (tumor necrosis factor)
- ATP1A3 (ATPase Na+/K+ transporting subunit alpha 3)
- HIF1A (hypoxia inducible factor 1 subunit alpha)
- PLK1 (polo like kinase 1)
- EIF4E (eukaryotic translation initiation factor 4E)
